microRNA set: GO0006839 mitochondrial transport
Species: Mus musculus
Database: miEAA, miRWalk GO mature

microRNAs (7):
mmu-miR-1a-3p mmu-miR-27a-3p mmu-miR-425-5p mmu-miR-210-3p mmu-miR-30e-5p mmu-miR-133a-3p mmu-miR-9-5p
